NONMMUG019629
Mus musculus, miEAA, NPInter precursor

microRNAs (7):
- mmu-mir-148a
- mmu-mir-223
- mmu-mir-224
- mmu-mir-23a
- mmu-mir-23b
- mmu-mir-29a
- mmu-mir-421
